# Inositol 1,3,4,5-Tetrakisphosphate

Organism: Homo sapiens
Source: Harmonizome dataset DrugBank Drug Targets
Set type: drug
Association: protein-drug associations by manual literature curation
Measurement: association by literature curation

Genes (8):
AKT1, BTK, CYTH2, CYTH3, DAPP1, ITPKA, PDPK1, PLEKHA4

Link: http://www.drugbank.ca/drugs/DB01863
